UV-sensitive syndrome
Danio rerio, Alliance of Genome Resources disease annotations

A skin disease characterized by photosensitivity and liver spots (solar lentigines).

Identifier: DOID:0060240
Parent terms: is a autosomal recessive disease; is a syndrome; is a photosensitivity disease
Evidence codes: IEA electronic annotation

Associated genes (3):
- ercc6 (ERCC excision repair 6, chromatin remodeling factor): implicated via orthology, IEA based on ERCC6 (Hsa)
- ercc8 (ERCC excision repair 8, CSA ubiquitin ligase complex subunit): implicated via orthology, IEA based on ERCC8 (Hsa)
- uvssa (UV-stimulated scaffold protein A): implicated via orthology, IEA based on UVSSA (Hsa)
